Transcription factor: tup (tailup)
Organism: Drosophila melanogaster
Source: TFLink, small-scale evidence

Targets (3):
- ac (achaete): electrophoretic mobility shift assay [REDfly]; PMID 20965965, 16259974
- Hand (hand): electrophoretic mobility shift assay [REDfly]; PMID 20965965, 17371844
- tup (tailup): genetic interference [REDfly]; PMID 20965965, 25209244; genetic interference [REDfly]; PMID 20965965, 25209244
